Organism: Homo sapiens
Source: Enrichr library GO Biological Process 2026
Set type: genes annotated to a Gene Ontology biological process
Resource: http://www.geneontology.org/

Genes (42):
BMP8A, RSAD2, DPH3, APOE, CHGA, SRRM3, OPRM1, RAB11FIP5, REST, IL12A, KCNJ11, IRS1, PDE1C, DRD3, ADRA2A, IL12B, SIRT4, F2R, NR1H3, MIDN, KCNB1, FOXO1, IL1B, SERGEF, RHBDF2,
DRD2, RHBDF1, CD200, INS, RAB11FIP3, PSMD9, DRD4, ADTRP, CCN3, ADRA2C, CYP51A1, ERP29, INHBB, HMGCR, PRKN, RAB11FIP1, FAM3D

Gene list: Negative Regulation of Protein Secretion (GO:0050709)
